Organism: Homo sapiens
Source: ChEA3 tissue library, brain
Content: genes co-expressed with the factor in samples of this tissue

Co-expressed genes (300):
CYSLTR1, MORC4, KLRD1, TMEM212, HTN1, RP11-153M7.3, ZC3H11D, RP11-307A17.2, AKR1B15, PARP15, TCAF2, ASB3, TRA2A, TMEM182, TMEM41B, KYNU, KIR3DX1, GADL1, STRN3, POLR2J3, KCNE4, CFAP69, EIF4E, TIGD1, LDHAL6CP,
MMS22L, CHP1, ZNF562, NR6A1, IKZF3, TNRC6B, CCDC125, INTS6, TMEM33, PTBP2, PPIP5K2, SFT2D2, CFAP54, TPH2, OLA1P3, DCUN1D4, WDPCP, NIBAN3, SAR1A, SLFN12L, C4BPB, ARID2, LCLAT1, ZNF814, TLK1,
FRK, KCNK6, ADH4, ACSM2A, FAM241A, ARHGAP15, RP11-124L9.2, XAF1, MPV17L, PCDHA4, SKIDA1, LINC02898, ZNF286A, TMEM45A, AC008072.1, RDH16, SPATA6L, ANKRD10, SERINC5, MYLK3, HCAR1, TRAPPC3L, RASEF, ACOT11, TOR1AIP2,
RP11-749H20.3, CFLAR, CCDC122, EFNA5, REXO1L1P, AL023806.1, PDE6A, INTU, ATP10B, SBNO1, ZFHX4, MIPOL1, TOGARAM2, PAFAH1B2, PAN3, THUMPD1, NXNL2, HTRA4, PHC3, EIF4EP2, LSM12, ASTN2, MRPL42, SULT1B1, GALR1,
ORC4, FSIP2, PPP1CB, ADNP, ZBTB8B, CTCFL, ZNF471, BPTF, PUS7L, RPAP2, DNAJC10, CLN5, HELB, C4orf36, ARID1B, DNAJC16, ZNF793, USHBP1, VNN3P, CSNK1A1, RP11-484L7.2, AASS, AP002962.1, WTIP, MDM4,
TNFRSF9, ADAMTSL3, TBC1D8B, CXADR, KLF8, CSPG4P12, FMO5, EYS, TFPI, RP5-1000K24.2, ZNF121, ODF2L, PKD1L2, SLC30A2, RGPD5, NOPCHAP1, DAAM1, GK5, RP11-536C10.3, C5AR2, ABCC9, ANP32E, SHISA9, ABCA9, IGDCC4,
NANOG, SLC14A2, TRIM13, UGT1A1, CA5B, PPP6R3, ADAM32, FAM228B, ZNF506, ALPK1, BMS1P1, POTEC, UGGT2, BLOC1S6, PCDHA9, OTX2, EFCAB3, CTD-2583A14.11, OCLN, F2RL3, HSD17B2, CYB5R5, RAD52, MCTP2, HTN3,
MTF2, ERVW-1, PHIP, ACSM2B, NLRP12, PARD6B, ZNF638, GABPB2, ZSCAN30, DELEC1, TMEM236, ZNF284, SENP5, OPHN1, TEX35, ADGRF1, G6PC1, STAG3L3, FBXO48, SHISA2, ANKRD36C, FCRL5, BAZ2B, TLCD2, SSBP2,
POGZ, ZNF774, SLX4IP, TCF23, GTF2IP7, LYL1, POU5F2, BAG4, RP11-572P18.1, ZNF518B, DFFA, APOL4, CYP3A5, THRAP3, SPTLC3, ALG9, WHAMMP3, N4BP2L2, ZNF891, ASCC1, TECRL, ZNF713, SSR1, GLB1L3, CYB5R4,
RO60, SREK1, NUGGC, MLANA, RP11-455G16.1, FBXO15, CNKSR3, UBE3D, KPNA5, AGO3, CNOT9, SERPINA10, FNIP1, EPPIN, ABO, ZNF519, RP11-568K15.1, RP11-74M13.4, CYP1A2, NUP107, CTD-2554C21.2, AL365202.1, RP11-10O17.1, SRSF6, ZNF417,
SPN, KIAA1328, NPAP1, MYOM3, MYCBPAP, SALL4, CCDC30, IYD, PCMTD1, MEIOC, ADGRE2, FBXL20, GBP4, ZNF568, MTPAP, NEDD4, ANKLE1, SCART1, ZNF785, REL, RP11-286N22.8, SPDYE16, ZNF292, ATP9B, ZNF445,
SHISAL2A, SACK1F, POU2AF1, LHFPL5, ARF6, PDS5B, BMS1P2, RBM28, PCDHGA1, DOCK8, NR2C1, PIAS1, ZNF665, OPRD1, KCNJ5, MTO1, TAF8, INO80D, RP11-169L17.3, CASP14, AMD1P4, NSRP1, IAH1, ADGRD2, TBL1XR1

Transcription factor: ZNF587 (zinc finger protein 587)
